Organism: Homo sapiens
Source: Rat Genome Database disease ontology annotations
Evidence codes: EXP inferred from experiment

Genes annotated directly (43):
- PITX3 (paired like homeodomain 3): EXP from CTD PMID:27415467
- ITSN2 (intersectin 2): EXP from CTD PMID:18925433
- CXCL9 (C-X-C motif chemokine ligand 9): EXP from CTD PMID:18925433
- HOXA9 (homeobox A9): EXP from CTD PMID:26332997
- EGFR (epidermal growth factor receptor): EXP from CTD PMID:21786012
- LIMD2 (LIM domain containing 2): EXP from CTD PMID:18925433
- WNT10B (Wnt family member 10B): EXP from CTD PMID:27415467
- AHR (aryl hydrocarbon receptor): EXP from CTD PMID:34801851
- YBX1 (Y-box binding protein 1): EXP from CTD PMID:15703814
- IDO1 (indoleamine 2,3-dioxygenase 1): EXP from CTD PMID:18925433
- PTGS2 (prostaglandin-endoperoxide synthase 2): EXP from CTD PMID:14566678
- PAQR4 (progestin and adipoQ receptor family member 4): EXP from CTD PMID:27415467
- CLDN4 (claudin 4): EXP from CTD PMID:19142967
- TPD52 (tumor protein D52): EXP from CTD PMID:27415467
- PLAU (plasminogen activator, urokinase): EXP from CTD PMID:16430655
- VCL (vinculin): EXP from CTD PMID:34801851
- ESR1 (estrogen receptor 1): EXP from CTD PMID:20556506
- CHST14 (carbohydrate sulfotransferase 14): EXP from CTD PMID:27415467
- ERBB2 (erb-b2 receptor tyrosine kinase 2): EXP from CTD PMID:16984552
- TLK1 (tousled like kinase 1): EXP from CTD PMID:17481512
- EHD1 (EH domain containing 1): EXP from CTD PMID:35616188
- KIT (KIT proto-oncogene, receptor tyrosine kinase): EXP from CTD PMID:22277784
- SOX2 (SRY-box transcription factor 2): EXP from CTD PMID:27415467
- GNAI2 (G protein subunit alpha i2): EXP from CTD PMID:18925433
- TYMS (thymidylate synthetase): EXP from CTD PMID:18192902
- KLK3 (kallikrein related peptidase 3): EXP from CTD PMID:16984552
- ASXL1 (ASXL transcriptional regulator 1): EXP from CTD PMID:26285909
- ISL1 (ISL LIM homeobox 1): EXP from CTD PMID:26332997
- VEGFA (vascular endothelial growth factor A): EXP from CTD PMID:20158913
- CREB3L4 (cAMP responsive element binding protein 3 like 4): EXP from CTD PMID:27415467
- NBN (nibrin): EXP from CTD PMID:25415046
- DNMT3A (DNA methyltransferase 3 alpha): EXP from CTD PMID:26285909
- IDH2 (isocitrate dehydrogenase (NADP(+)) 2): EXP from CTD PMID:26285909
- ALK (ALK receptor tyrosine kinase): EXP from CTD PMID:22277784
- LTBP4 (latent transforming growth factor beta binding protein 4): EXP from CTD PMID:27270107
- MIR146B (microRNA 146b): EXP from CTD PMID:21789255
- AR (androgen receptor): EXP from CTD PMID:11742035
- TFF3 (trefoil factor 3): EXP from CTD PMID:34801851
- YWHAZ (tyrosine 3-monooxygenase/tryptophan 5-monooxygenase activation protein zeta): EXP from CTD PMID:16849584
- H2AX (H2A.X variant histone): EXP from CTD PMID:18925433
- HOTAIR (HOX transcript antisense RNA): EXP from CTD PMID:21327457
- IDH1 (isocitrate dehydrogenase (NADP(+)) 1): EXP from CTD PMID:26285909
- TET2 (tet methylcytosine dioxygenase 2): EXP from CTD PMID:26285909

Disease: Neoplasm Recurrence, Local
The local recurrence of a neoplasm following treatment. It arises from microscopic cells of the original neoplasm that have escaped therapeutic intervention and later become clinically visible at the original site.
Identifier: DOID:9004969
Synonyms: Local Neoplasm Recurrences; Locoregional Neoplasm Recurrence; Locoregional Neoplasm Recurrences
Parent terms: is a Neoplastic Processes
